# glucan endo-1,3-beta-D-glucosidase activity

Organism: Schizosaccharomyces pombe
Source: Gene Ontology annotations
Aspect: molecular function
Evidence codes: EXP inferred from experiment; IBA biological aspect of ancestor; IDA direct assay; IEA electronic annotation; ISS sequence or structural similarity

Catalysis of the hydrolysis of (1->3)-beta-D-glucosidic linkages in (1->3)-beta-D-glucans.

Genes annotated directly (5):
- bgl2 (glucan beta-glucosidase Bgl2): enables, IBA
- eng1 (cell septum surface endo-1,3-beta-glucanase Eng1): enables, IDA PMID:12665550; IDA PMID:17933563; IEA; IBA
- eng2 (endo-1,3(4)-beta-glucanase): enables, EXP PMID:17933563; IDA (occurs in ascus epiplasm; part of ascospore release from ascus) PMID:19542306; IEA; IBA
- psu1 (beta-glucosidase Psu1): enables, IBA
- SPOM_SPBP23A10.11C (circularly permuted 1,3-beta-glucanase): enables, IEA; ISS

Identifier: GO:0042973
Parent terms: is a beta-glucosidase activity
